GO term: microtubule bundle
Species: Rattus norvegicus
Database: Gene Ontology annotations
Description: An arrangement of closely apposed microtubules running parallel to each other.
Identifier: GO:0097427
Synonyms: microtubule fascicle
Parent terms: is a cellular anatomical structure; part of cytoskeleton
Child terms with annotated genes: cytoplasmic microtubule bundle (1)
Aspect: cellular component
Evidence codes: IBA biological aspect of ancestor; IEA electronic annotation; ISO sequence orthology; ISS sequence or structural similarity

Genes annotated directly (6):
- Tppp (tubulin polymerization promoting protein): colocalizes with, IEA | located in, ISO
- Numa1 (nuclear mitotic apparatus protein 1): located in, IEA; ISO
- Atat1 (alpha tubulin acetyltransferase 1): located in, ISO
- Mark2 (microtubule affinity regulating kinase 2): located in, ISS; ISO
- Mtcl1 (microtubule crosslinking factor 1): is active in, IBA | located in, ISO
- Tppp3 (tubulin polymerization-promoting protein family member 3): colocalizes with, IEA | located in, ISO
